GO term: cellular response to X-ray
Species: Gallus gallus
Database: Gene Ontology annotations
Description: Any process that results in a change in state or activity of a cell (in terms of movement, secretion, enzyme production, gene expression, etc.) as a result of X-ray radiation. An X-ray is a form of electromagnetic radiation with a wavelength in the range of 10 nanometers to 100 picometers (corresponding to frequencies in the range 30 PHz to 3 EHz).
Identifier: GO:0071481
Synonyms: cellular response to X-ray radiation stimulus
Parent terms: is a response to X-ray; is a cellular response to ionizing radiation
Aspect: biological process
Evidence codes: IEA electronic annotation

Genes annotated directly: involved in, IEA (4):
ATM, NUCKS1, SFRP1, SFRP2
